Compounds and their targets, DrugCentral
Organism: Plasmodium falciparum (isolate 3D7)

benzbromarone: M1-family alanyl aminopeptidase (Q8IEK1; pIC50 4.2; enzyme)
bithionol: M1-family alanyl aminopeptidase (Q8IEK1; pIC50 4.37; enzyme)
bortezomib: Proteasome subunit beta (PF3D7_1011400; pIC50 7.51; enzyme)
bufexamac: M1-family alanyl aminopeptidase (Q8IEK1; pIC50 4.09; enzyme)
dimetacrine: Apical membrane antigen 1 (AMA1; pIC50 4.55; unclassified)
dopamine: M18 aspartyl aminopeptidase (Q8I2J3; pIC50 5.7; enzyme)
epinephrine: M18 aspartyl aminopeptidase (Q8I2J3; pIC50 5.52; enzyme)
hexachlorophene: M1-family alanyl aminopeptidase (Q8IEK1; pIC50 4.24; enzyme)
methylthioninium chloride: Glutathione reductase (GR3; pIC50 5.19; enzyme)
sulfadiazine: Dihydroorotate dehydrogenase (quinone), mitochondrial (Q08210; enzyme)
sulfadoxine: 6-hydroxymethyl-7,8-dihydropterin pyrophosphokinase (PF3D7_0810800; pIC50 7.14; unclassified)
sulfafurazole: Dihydroorotate dehydrogenase (quinone), mitochondrial (Q08210; enzyme)
ursodiol: M1-family alanyl aminopeptidase (Q8IEK1; pIC50 5.59; enzyme)
